Organism: Drosophila melanogaster
Source: GTRD 18.06
Method: at least one ChIP-seq meta-cluster of the factor in the promoter, -1000 to +100 bp from the transcription start site

Bound genes (691):
CIA30 CG42524 Hexo2 MESR4 RpL10Ab pont SNRPG Sptr mRpS23 shop ds snoRNA:Psi28S-1175a CG12268 Anp CG13933 bowl mir-4981 CG17260 lncRNA:CR44605 bbg pre-mod(mdg4)-AD blw CG12316 CG6927 asRNA:CR45270
htk RpS5a CG31705 Mec2 pod1 trio CG32100 CG13384 lncRNA:CR32660 eIF1 larp CG13101 Oatp30B tRNA:Tyr-GTA-1-7 brm snoRNA:Or-CD11c CG1662 lobo snoRNA:Psi28S-2949 fliI CG9815 Pih1D1 unc-5 tin ver
Dys IleRS snoRNA:Psi28S-3327a RpS15Aa mthl1 snoRNA:Or-CD11a CG14762 snoRNA:Me28S-A2113 CG6044 pre-mod(mdg4)-AE Boot CG4766 RasGAP1 Irbp18 Alp12 Brf CG4408 CG9338 lncRNA:CR44091 CG45064 pre-mod(mdg4)-E CG9399 Mad Tusp lncRNA:CR44709
CG42671 CG4586 cm Tcs5 Dhps pre-mod(mdg4)-W ben CG1792 rdgC CG43814 FBgn0031842 tty CG5254 CG12321 l(2)k09848 Eno FBgn0259700 lncRNA:CR46036 vig2 CR15345 lncRNA:CR45721 CG4497 Eogt CG13850 Chchd2
sgg Elp6 CG33116 FBgn0264816 sloth1 CG6178 Ugalt 140up PTPMT1 lncRNA:CR44868 CG14100 CG43736 CG34056 Ns2 Mgstl Tina-1 CG12942 chas pre-mod(mdg4)-AB CG11151 Dtwd2 sw Cpsf100 Acsf2 PNPase
Atf3 ND-75 Tdrd3 MED17 asRNA:CR44429 Reg-5 Snx21 Ype Cpr72Eb CG31808 CG34309 CG5098 RpL32 pre-mod(mdg4)-C stv sds22 UbcE2M CG13896 ND-ASHI beta4GalNAcTB Atg18a lncRNA:CR43716 pre-mod(mdg4)-Y aay FBgn0265180
Acbp1 nw mei-41 lncRNA:CR42794 CG8306 MFS10 phr6-4 TH1 Mtl CG3587 bic CG32022 RpL23A lncRNA:CR45643 CG1640 CG9471 CG12075 NaCP60E Rme-8 CG5910 CG3698 CR42490 Gprk2 Nup37 Uhg4
RpL30 CG8142 SLIRP1 aph-1 AMPdeam AnxB10 Kap-alpha3 CG9801 anox Pal1 lncRNA:CR43963 RapGAP1 cag lncRNA:CR43126 RpL7 Rbp1 CG31075 RpS14b CG2993 Nubp2 CG10584 M1BP FBgn0265191 CG8079 mRpS2
row Lip3 Src64B sp3 Fatp2 CG42268 CG11710 cpo CG12093 Mkk4 Alh CG13016 DCP2 CG3857 snoRNA:Me28S-G2173 CG18428 Bem46 PolD2 CalpB nebu Aptx CG4294 Smg5 CG14965 Setd3
CG13501 CG18622 Ank2 Ppcs ASPP CG1635 RpL24 CG31145 sea cnc gce CG8188 Stt3A Vha100-2 pre-mod(mdg4)-V Gdap2 app U2af50 RpS4 Vha68-1 CG12929 Syx4 Patsas aru Dpit47
eEF1gamma Mnat9 Ac13E CG1275 lncRNA:CR44966 gammaTub23C CG30122 Ir94h Alg3 Ac78C tutl SLIRP2 CG5758 Msp300 Mal-A5 RpS19a pre-mod(mdg4)-U CG13631 Chro Hsp83 Ssl1 CG2930 Cnep1r2 CG11357 Rrp1
mRpL41 Fer1HCH fws CG7632 Mcad mRpL23 shep lncRNA:CR43287 CG5805 CG7849 Vps33B dnc E(z) CG8100 capu pes SAK pds5 out Pex11ab CG7943 Arl1 Kal1 POSH Toll-7
MYPT-75D eIF2Bbeta CG17896 mRpS10 sgll Reph GILT2 Fer2LCH mamo CG5611 Trmt61 CG8420 dsd Dus2 CG8034 lncRNA:CR44149 CG15646 jigr1 CG13531 ThrRS Pdrg1 scaRNA:MeU5-C46 fok CG7183 Atg2
CG10628 Tob ph-d Inx7 CG8132 SLC5A11 prage asRNA:CR43257 CG1785 LeuRS-m CheA56a Ent2 elav CG6565 CG3638 CG15784 spri stg CG4313 CBP CG6602 Hmt4-20 CG8202 RpS7 CG10747
Fbw5 magu mthl5 CG15172 CG12194 lncRNA:CR45650 Sqor Polr3E mal CG1208 Rtel1 CG17294 Fem-1 CG3603 Trp1 CG34126 mrj Helz GCC185 CG14434 CG14968 loj lncRNA:CR45595 CG11597 Amun
CG12935 Fur1 cu Ip259 Fhos Rok CG2816 CG6511 mTor CG14984 sm E23 CG17121 Sesn CG17726 Wdr37 Fbxl4 CG13018 Nepl19 snoRNA:Or-aca5 CenG1A Sdb Mon1 Son vers
Tsp42El ND-MWFE Dh31-R Apoltp sdk Hsc70-5 FBgn0028336 Cdk12 CG3842 CG42394 Best1 RpL23 pigs lncRNA:CR45906 CG13085 lncRNA:CR44895 MRP SerRS t-cup l(1)G0320 CG7362 CG11309 amon Sptz TTLL5
Kmn2 moody PIG-Q CG11899 Dic1 CG8892 Gs2 Ldh dco CG2698 asRNA:CR44996 lncRNA:CR45627 ITP lncRNA:CR43650 yps CG8419 eIF4EHP Gcn5 Lamtor3 P5CDh1 CG2004 org-1 CG1907 Coq7 pre-mod(mdg4)-X
RpL31 CG31778 Hex-A CG15822 CG2608 tank Svil CG12643 Fkbp14 CG16700 CG42353 swa Gapdh2 lncRNA:CR44498 CG33169 Bdp1 RPA1 Hers CG6415 RpS27 snoRNA:Me28S-G3255a Rif1 fkh Hsp27 CG44838
RpL34b CAH3 for Chd1 CG5757 ckn CG32767 Afg3l2 Sk2 asRNA:CR44512 RluA-1 twz CG34221 Spase22-23 bib CG10555 tzn CG31789 FBgn0037010 CG8036 Elp5 scat lace CG1632 Ugt302E1
Aef1 lncRNA:CR44760 Piezo Pyroxd1 MFS18 Mppe PAN3 Neos Sdr CG11247 Cp190 Polr2B GstE13 CG43658 Nacalpha CG17834 CG7330 bves RpS27A tRNA:Tyr-GTA-1-8 CG15043 rdgB CG6330 asRNA:CR44031 msi
KLHL18 CG9147 CG10962 lqfR papi RpL18A CG3009 CG7379 lncRNA:CR44723 Ucp4A Ugt302K1 chb Dad1 CG45544 CG42240 RpL28 CG3961 jar spi Art3 CG1602 FBgn0086031 ninaG ERR barc
Dus3 RpS10b CG4338 CG5946 hid CG1227 Polr2H betaggt-I CG13921 CG17778 snoRNA:Me28S-A982a Mcm2 CG7369 RpS16 grh yin sloth2 Dsp1 CG8320 CG13390 TRAM PIG-F usp lin-52 Rnp4F
bmm CG4496 snoRNA:Psi18S-920 PIG-G sick Ptpmeg2 CG12535 CHMP2B RpS28b mrt Cyp317a1 p38a brwl Ets96B ZnT63C chif Ripalpha Adk2 CG9921 PlexA Nepl20 Pax CG6966 RpL18 FBgn0260441
RpL34a Regnase-1 CG33170 mRpL24 CG9004 Atet snoRNA:Me28S-A774a CG42260 lncRNA:CR44619 CG7988 bbx tyn RhoGAP16F CG1607 APP-BP1 CG4991 tmod CG10467 CG10413 CG32115 CG17574 par-6 Karl mask CG1142
E(spl)mdelta-HLH msn Hem CG15771 ph-p Myd88 CG34417 CG32243 tRNA:Trp-CCA-2-2 osp mRpL37 Poxm C1GalTA Hpf1 bin3 Vinc snoRNA:Me28S-A774b CG7601 lncRNA:CR31044 Rrp40 CG15747 SkpA CG32512 CG34289 l(3)04053
Ino80 px SMC6 lncRNA:CR43704 CG31510 Sirt6 mlt CG31635 FucTB Trmt6 Hrd3 Phyhd1 snoRNA:Or-CD11b lncRNA:CR34335 nord CG8531 RpL17 snoRNA:Psi28S-2626 AsnS TppII RpL8 CG2865 snoRNA:Psi28S-1232 IntS6 Ubr3
lncRNA:CR31840 deltaCOP lncRNA:CR45568 Taf2 Lon Cyp310a1 CG45065 lncRNA:CR44092 Argk1 pdgy chn RpL41 CG6204 prtp lncRNA:CR32636 RpL22

Factor: dmrt93B (doublesex-Mab related 93B)
